photosensitive trichothiodystrophy 1
Homo sapiens, Rat Genome Database disease ontology annotations

A photosensitive trichothiodystrophy that has material basis in homozygous or compound heterozygous mutation in the ERCC2 gene on chromosome 19q13.32.

Identifier: DOID:0111873
Synonyms: Congenital Ichthyosis with Trichothiodystrophy; ICHTHYOSIFORM ERYTHRODERMA WITH HAIR ABNORMALITY AND MENTAL AND GROWTH RETARDATION; trichothiodystrophy type 1; TTD1; TTDP
Parent terms: is a autosomal recessive disease; is a intellectual disability; is a ichthyosis; is a ectodermal dysplasia; is a photosensitive trichothiodystrophy; is a nail disease; is a hair disease
Evidence codes: IAGP association of genotype and phenotype; TAS traceable author statement

Genes annotated directly (4):
- ERCC2 (ERCC excision repair 2, TFIIH core complex helicase subunit): IAGP from ClinVar; IAGP from OMIM; IAGP from ClinVar PMID:11242112; 15 more
- CIROP (ciliated left-right organizer metallopeptidase): IAGP from ClinVar PMID:25741868
- MPLKIP (M-phase specific PLK1 interacting protein): IAGP from ClinVar
- GTF2H5 (general transcription factor IIH subunit 5): TAS PMID:22824526
